Disease: hypermanganesemia with dystonia 2
Species: Mus musculus
Database: Alliance of Genome Resources disease annotations
Description: A hypermanganesemia with dystonia that is characterized predominantly by loss of motor milestones in the first years of life and has material basis in homozygous mutation in the SLC39A14 gene on chromosome 8p21.
Identifier: DOID:0080537
Synonyms: HMNDYT2
Parent terms: is a hypermanganesemia with dystonia
Evidence codes: IEA electronic annotation

Associated genes (1):
- Slc39a14 (solute carrier family 39 (zinc transporter), member 14): implicated via orthology, IEA based on SLC39A14 (Hsa)
